Organism: Homo sapiens
Source: Harmonizome dataset DISEASES Text-mining Gene-Disease Association Evidence Scores
Set type: disease
Association: gene-disease associations from automated text-mining of biomedical literature
Measurement: association by text-mining

Genes (7):
TFPI2, WFDC2, IGFBP2, FUT4, MET, APOA2, IGF1

Set: malignant ovarian cyst
